# hypereosinophilic syndrome

Organism: Mus musculus
Source: Alliance of Genome Resources disease annotations
Evidence codes: IEA electronic annotation

A leukocyte disease that is characterized by high numbers of eosinophils which over time enter various tissues, eventually damaging organs.

Associated genes (3):
- Pdgfra (platelet derived growth factor receptor, alpha polypeptide): implicated via orthology, IEA based on PDGFRA (Hsa)
- Fip1l1 (factor interacting with PAPOLA and CPSF1): implicated via orthology, IEA based on FIP1L1 (Hsa)
- F5 (coagulation factor V): implicated via orthology, IEA based on F5 (Hsa)

Further genes annotated to more specific terms (12):
Adam8, Ccl12, Ccl17, Ccl2, Cxcl10, Cxcl9, Ighe, Il10, Il1rn, Il5, Ptgdr2, Scgb1a1

Identifier: DOID:999
Synonyms: eosinophilic leukemia; Eosinophilic Leukemias; eosinophilic leukocytosis; HES; Hypereosinophilic Syndromes; Loeffler's endocarditis
Parent terms: is a syndrome; is a Eosinophilia
Child terms with annotated genes: pulmonary eosinophilia (12)
